# cGMP binding (GO:0030553)

Organism: Caenorhabditis elegans
Source: WormEnrichr library GO Molecular Function GeneRIF Predicted zscore
Set type: genes predicted for the term from their co-expression with genes already linked to it

Genes (200):
F54G2.1 lgc-58 shl-1 cab-1 unc-13 plc-1 ceh-18 kcnl-1 glb-24 mec-4 npr-16 flp-1 C34B4.3 lin-14 ZC443.4 nrsn-1 K02A6.3 cdka-1 kin-29 shw-1 npr-18 tbc-8 snt-4 qui-1 pde-3
npr-2 atln-2 jnk-1 H10E21.5 lron-5 olrn-1 pdf-1 rgs-6 lgc-4 bug-1 tmem-132 dgk-3 mgl-3 unc-80 T12A7.2 apt-9 dop-5 pitp-1 hif-1 pde-4 cal-4 gar-2 frm-8 gbb-1 F54C9.7
K09E4.4 unc-49 slo-2 frpr-9 F28E10.1 frpr-5 kcnl-3 unc-25 ZC581.9 nlp-8 tyra-3 gpcp-1 fbxa-24 egl-10 mec-18 snet-1 unc-7 egl-21 R02D5.6 T27A10.2 mec-1 gbb-2 nlp-99 R13H7.2 dmsr-1
nlp-14 gpa-7 twk-2 jph-1 K02F2.5 F10E7.9 nssp-70 Y9C2UA.1 eat-4 pll-1 prhg-1 B0222.1 srsy-2 nhr-157 T09B9.3 nhr-158 cest-19 sphr-1 gpr-158 pghm-1 unc-77 xbx-5 kin-1 mfsd-6 tbc-16
gpa-3 F57C7.4 unc-10 W05F2.7 glb-25 acr-2 T28D6.5 lev-10 unc-16 kvs-2 amt-3 che-12 unc-58 ncx-4 gcy-32 slo-1 jip-1 flp-19 F32B5.7 twk-17 aex-3 unc-2 mpz-1 marc-5 dgk-5
mgl-2 C03H5.6 ckr-2 npr-28 ida-1 seb-3 nep-11 dgk-1 lgc-39 nep-26 unc-79 lgc-56 syd-1 dop-2 lge-1 unc-103 dop-1 flp-9 tax-6 gcy-18 aexr-3 tpa-1 ilcr-1 daf-5 F19C6.3
unc-9 ptl-1 npr-27 DH11.5 dmsr-8 arcp-1 madd-4 sbt-1 F20D6.8 klp-4 tom-1 egl-2 F21D12.3 unc-104 lim-9 daf-37 camt-1 tig-2 rbf-1 kvs-3 C26D10.6 cha-1 shk-1 F02C12.2 unc-14
egl-8 F20A1.4 irld-2 trk-1 cpna-5 pdfr-1 aat-5 trp-2 K05F1.6 unc-36 glc-3 lec-3 nrx-1 daf-7 sipa-1 nca-2 abts-3 kcc-2 tmc-1 unc-18 pde-1 exp-2 nep-21 clh-2 scd-2
